microRNA set: GALNT1
Species: Homo sapiens
Database: miEAA, miRTarBase mature

microRNAs (35):
hsa-miR-636 hsa-miR-6838-5p hsa-miR-129-5p hsa-miR-15a-5p hsa-miR-10a-5p hsa-miR-30e-5p hsa-miR-204-5p hsa-miR-211-5p hsa-miR-548c-3p hsa-miR-623 hsa-miR-922 hsa-miR-30b-5p hsa-miR-5006-3p hsa-miR-497-5p hsa-miR-4482-3p hsa-miR-30d-5p hsa-miR-424-5p hsa-miR-4755-5p hsa-miR-30a-5p hsa-miR-590-3p hsa-miR-548e-5p hsa-miR-323a-3p hsa-miR-16-5p hsa-miR-577 hsa-miR-195-5p
hsa-miR-7159-3p hsa-miR-141-5p hsa-miR-192-3p hsa-miR-224-5p hsa-miR-30c-5p hsa-miR-4704-3p hsa-miR-5585-3p hsa-miR-6832-3p hsa-miR-15b-5p hsa-miR-3145-5p
